# multicellular organism growth

Organism: Canis lupus familiaris
Source: Gene Ontology annotations
Aspect: biological process
Evidence codes: IEA electronic annotation

The increase in size or mass of an entire multicellular organism, as opposed to cell growth.

Genes annotated directly: involved in, IEA (6):
EP300, GHRH, NPR2, PLEC, PRICKLE1, RASAL2

Identifier: GO:0035264
Parent terms: is a multicellular organismal process; is a developmental growth
